# transcription initiation at RNA polymerase II promoter

Organism: Macaca mulatta
Source: Gene Ontology annotations
Aspect: biological process
Evidence codes: IBA biological aspect of ancestor; IEA electronic annotation

A transcription initiation process that takes place at a RNA polymerase II gene promoter. Messenger RNAs (mRNA) genes, as well as some non-coding RNAs, are transcribed by RNA polymerase II.

Genes annotated directly: involved in, IEA (26):
POLR2J, TAF1, ELOB, GTF2F1, POLR2F, ELOA, F7HPQ9, F7HPQ7, A0A1D5RDF2, A0A1D5Q9P6, GTF2H1, TAF6, GTF2A2, POLR2H, MAZ, POLR2C, POLR2E, TAF6L, TAF12, TAF7L, TAF11, GTF2H5, GTF2B, TAF7, ELOC,
ERCC2

Genes annotated directly: involved in, IBA (6):
- GTF2H2 (general transcription factor IIH subunit 2)
- GTF2H3 (general transcription factor IIH subunit 3)
- GTF2H4 (general transcription factor IIH subunit 4)
- MED8 (mediator complex subunit 8)
- TAF4B (TATA-box binding protein associated factor 4b)
- TAF8 (TATA-box binding protein associated factor 8)

Genes annotated directly: involved in, IEA; IBA (7):
- CCNH (cyclin H)
- ERCC3 (ERCC excision repair 3, TFIIH core complex helicase subunit)
- GTF2A1 (general transcription factor IIA subunit 1)
- GTF2E1 (general transcription factor IIE subunit 1)
- GTF2E2 (general transcription factor IIE subunit 2)
- GTF2F2 (general transcription factor IIF subunit 2)
- TAF2 (TATA-box binding protein associated factor 2)

Genes annotated directly: involved in, IBA; IEA (10):
CDK7, GTF2A1L, MNAT1, POLR2B, POLR2D, POLR2G, POLR2I, TAF10, TAF4, TAF5

Further genes annotated to more specific terms (68):
CTCFL, EGR1, OGG1, ATAD2, FAM47E, WDR5, ZNHIT1, KDM5A, INTS3, KMT2A, HEMK2, DPY30, KAT7, INTS15, TET1, INTS4, RBX1, KAT8, PADI2, TRMT112, ARID5B, PHF2, SMARCD1, PRMT3, MYOCD,
INTS10, VPS72, ARMC5, SPHK2, LOC713490, BRD7, AICDA, ATF2, TP53, INTS12, SGF29, INTS9, NOC2L, TAF3, INTS7, TBP, INTS13, INTS6, RBBP5, INTS2, ASH2L, SMARCB1, ATAD2B, EP300, SPI1,
APEX1, SIRT7, APOBEC2, MEN1, INTS14, ESR1, INTS5, INTS1, PPP2R1A, TET2, SMARCA4, TAF1L, TAF13, MACROH2A1, INTS8, INTS11, WBP2, GLYR1

Identifier: GO:0006367
Synonyms: transcription initiation from Pol II promoter; transcription initiation from RNA polymerase II promoter
Parent terms: is a DNA-templated transcription initiation; part of transcription by RNA polymerase II
Child terms with annotated genes: transcriptional start site selection at RNA polymerase II promoter (1); transcription initiation-coupled chromatin remodeling (45); RNA polymerase II preinitiation complex assembly (24); RNA polymerase II transcription initiation surveillance (18)
